Organism: Homo sapiens
Source: Harmonizome dataset HPO Gene-Disease Associations
Set type: phenotype
Association: gene-phenotype associations by mapping disease genes to disease phenotypes
Measurement: association by data aggregation

Genes (268):
ABCA12, ABCA5, ABCC9, ACTB, ACTG1, ADA, AHI1, AIP, ALOX12B, ALX1, ANKRD11, ANTXR1, APCDD1, APTX, ARID1A, ARID1B, ARL13B, ARL6, ARX, ASXL1, B3GAT3, B9D1, BANF1, BBIP1, BBS1,
BBS10, BBS12, BBS2, BBS4, BBS5, BBS7, BBS9, BCOR, BCR, BCS1L, BPNT2, BRAF, C12orf57, CC2D2A, CCDC8, CDH3, CDON, CEP290, CEP41, CHD7, CHST3, CHSY1, CLDN1, CLP1, COL11A1,
COL3A1, COLEC11, COX7B, CPLANE1, CREBBP, CRKL, CSPP1, CTC1, CUL7, CYP4F22, DCLRE1C, DEAF1, DKC1, DOCK7, DOLK, DSC3, DSG4, DSP, EBP, ECEL1, EDA, EDA2R, EDAR, EDN3, EDNRB,
EHMT1, EPS8L3, EXT1, FAM111A, FAM20A, FAM20C, FBXL4, FBXO31, FGF3, FGFR1, FIG4, FLII, FNBP4, FRAS1, FREM1, FREM2, FUCA1, GABRD, GJB2, GJB6, GNE, GNPTAB, GNS, GRIP1, HBA1,
HBA2, HDAC4, HDAC8, HGSNAT, HMGA2, HR, HSPG2, IDUA, IFT27, IL1RAPL1, IL2RG, IL7R, INPP5E, IRX5, KCNAB2, KCNJ8, KCNK9, KDM6A, KIF7, KIFBP, KIT, KMT2A, KMT2D, KRAS, KRT17,
KRT71, KRT74, KRT81, KRT83, KRT85, KRT86, LEMD3, LETM1, LIG4, LIPH, LIPN, LMNA, LPAR6, LRPPRC, LZTFL1, MAN1B1, MAN2B1, MAP2K1, MAP2K2, MAPK1, MASP1, MBD5, MBTPS2, MEF2C, MEGF8,
MGAT2, MITF, MKKS, MKS1, NAA10, NAGLU, NBAS, NECTIN1, NECTIN4, NELFA, NF1, NFIX, NHP2, NIPAL4, NIPBL, NOP10, NOTCH2, NPHP1, NSD2, NSUN2, OBSL1, OFD1, OTX2, PAX3, PCNT,
PDE6D, PHF6, PHF8, PIGV, PKP1, PQBP1, PRDM16, PRRX1, PTPN22, RAD21, RAG1, RAG2, RAI1, RECQL4, RET, RIN2, RIPK4, RMRP, RNU4ATAC, RPGRIP1L, RPL21, RPS6KA3, RTEL1, SAT1, SCARF2,
SDCCAG8, SEMA3E, SETD5, SF3B4, SGSH, SHANK3, SHOC2, SKI, SLC35A2, SLC39A4, SLC9A6, SLCO5A1, SMAD4, SMARCA2, SMARCA4, SMARCB1, SMARCE1, SMC1A, SMC3, SMOC1, SNAI2, SNRPE, SOS1, SOX10, SOX11,
SOX18, SPINK5, ST14, SULF1, SUMF1, SZT2, TBX2, TBX3, TBX4, TCTN1, TCTN2, TCTN3, TERC, TERT, TFAP2B, TGM1, TINF2, TMCO1, TMEM138, TMEM216, TMEM231, TMEM237, TMEM67, TP63, TRAPPC9,
TRIM32, TRPS1, TTC8, TTI2, TWIST2, UBE2A, UBE3B, UQCC2, USB1, VPS13B, WDPCP, WNT10A, WRAP53, ZBTB20, ZEB2, ZIC2, ZMPSTE24, ZNF423

Gene set: abnormality of the eyebrow
An abnormality of the eyebrow. (Human Phenotype Ontology, HP_0000534)
Link: http://compbio.charite.de/hpoweb/showterm?id=HP:0000534
